Organism: Sus scrofa
Source: TISSUES (Jensen lab), knowledge channel; confidence from 1 to 5
Aspect: BrendaTissueOBO

Genes annotated directly: confidence 4, UniProtKB-RC (8):
- VDAC1 (voltage dependent anion channel 1)
- LOC100739163 (glutathione S-transferase P-like)
- VIM (vimentin)
- CRYAB (crystallin alpha B)
- VDAC2 (voltage dependent anion channel 2)
- AKR1B1 (aldo-keto reductase family 1 member B)
- BAX (BCL2 associated X, apoptosis regulator)
- VDAC3 (voltage dependent anion channel 3)

Further genes annotated to more specific terms (3):
- KCNB1 (potassium voltage-gated channel subfamily B member 1)
- KCNJ2 (potassium inwardly rectifying channel subfamily J member 2)
- KCNMA1 (potassium calcium-activated channel subfamily M alpha 1)

Term: lens
A highly transparent biconvex lens-shaped or nearly spherical body in the eye that focuses light rays (as upon the retina).
Identifier: BTO:0000723
Parent terms: part of eye
Child terms with annotated genes: lens epithelium (3)
